Curated Gene Ontology annotations of one organism
Evidence codes: ISS sequence or structural similarity

chromatin (cellular component, GO:0000785)
- AR (Androgen receptor): located in, ISS

cytoplasm (cellular component, GO:0005737)
- AR: located in, ISS

mitochondrial inner membrane (cellular component, GO:0005743)
- MT-CYB (Cytochrome b): located in, ISS

nucleus (cellular component, GO:0005634)
- AR: located in, ISS

androgen receptor signaling pathway (biological process, GO:0030521)
- AR: involved in, ISS

intracellular receptor signaling pathway (biological process, GO:0030522)
- AR: involved in, ISS

negative regulation of extrinsic apoptotic signaling pathway (biological process, GO:2001237)
- AR: acts upstream of, ISS

positive regulation of cell population proliferation (biological process, GO:0008284)
- AR: involved in, ISS

positive regulation of gene expression (biological process, GO:0010628)
- AR: involved in, ISS

positive regulation of transcription by RNA polymerase II (biological process, GO:0045944)
- AR: involved in, ISS

regulation of protein localization to plasma membrane (biological process, GO:1903076)
- AR: acts upstream of, ISS

DNA-binding transcription factor activity (molecular function, GO:0003700)
- AR: enables, ISS

androgen binding (molecular function, GO:0005497)
- AR: enables, ISS

beta-catenin binding (molecular function, GO:0008013)
- AR: enables, ISS

nuclear receptor activity (molecular function, GO:0004879)
- AR: enables, ISS

transcription cis-regulatory region binding (molecular function, GO:0000976)
- AR: enables, ISS

Organism: Crocuta crocuta
